Organism: Homo sapiens
Source: miEAA, miRWalk GO mature

microRNAs (19):
- hsa-let-7b-5p
- hsa-miR-106b-5p
- hsa-miR-124-3p
- hsa-miR-16-5p
- hsa-miR-192-5p
- hsa-miR-19b-3p
- hsa-miR-204-5p
- hsa-miR-21-5p
- hsa-miR-211-5p
- hsa-miR-215-5p
- hsa-miR-26a-5p
- hsa-miR-30b-5p
- hsa-miR-30c-5p
- hsa-miR-335-5p
- hsa-miR-455-3p
- hsa-miR-484
- hsa-miR-615-3p
- hsa-miR-652-3p
- hsa-miR-92a-3p

microRNA set: GO0019367 fatty acid elongation saturated fatty acid
